# positive regulation of interleukin-17A production

Organism: Rattus norvegicus
Source: Gene Ontology annotations
Aspect: biological process
Evidence codes: IMP mutant phenotype

Any process that activates or increases the frequency, rate or extent of interleukin-17A production.

Genes annotated directly (1):
- Btk (Bruton tyrosine kinase): involved in, IMP PMID:28352114

Identifier: GO:0150153
Parent terms: is a positive regulation of interleukin-17 production; is a regulation of interleukin-17A production
Regulates: positively regulates interleukin-17A production
